CPLX1 (Homo sapiens): relations recorded in curated interaction databases

CPLX1 interacts with AGTRAP (IntAct/BioGRID) [PMID 24722188]; CDK11B (HPRD) [PMID 14623875]; CMTM5 (IntAct/BioGRID) [PMID 24722188]; CPLX2 (IntAct/BioGRID) [PMID 28514442, 33961781]; DPY30 (BioGRID) [PMID 22939629]; DYRK1A (HPRD) [PMID 14623875]; FLNA (BioGRID) [PMID 22939629]; GGA2 (BioGRID) [PMID 22939629]; GINS3 (BioGRID) [PMID 22939629]; GLO1 (BioGRID) [PMID 22939629]; GYPB (IntAct/BioGRID) [PMID 28514442, 33961781]; HBS1L (BioGRID) [PMID 22939629]; HSPA8 (BioGRID) [PMID 33961781]; IQCB1 (IntAct/BioGRID) [PMID 21565611]; JPT1 (BioGRID) [PMID 22939629]; KHSRP (BioGRID) [PMID 22939629]; NAPA (HPRD) [PMID 7553862]; NDRG3 (BioGRID) [PMID 22939629]; NEDD8 (BioGRID) [PMID 22939629]; NENF (BioGRID) [PMID 22939629]; NUBP2 (BioGRID) [PMID 22939629]; OPRM1 (IntAct/BioGRID) [PMID 28298427]; PFDN5 (BioGRID) [PMID 22939629]; POLR2A (HPRD) [PMID 14684736]; POMP (BioGRID) [PMID 22939629].
CPLX1 interacts with PPIA (BioGRID) [PMID 22939629]; PRNP (IntAct/BioGRID) [PMID 29791485]; PSMD2 (BioGRID) [PMID 22939629]; PSMD9 (BioGRID) [PMID 22939629]; RNF114 (BioGRID) [PMID 22939629]; RXRB (IntAct) [PMID 20195357]; S100A9 (BioGRID) [PMID 22939629]; SEC24C (BioGRID) [PMID 22939629]; SGTA (BioGRID) [PMID 22939629]; SNAP25 (IntAct/DIP/BioGRID) [PMID 11832227, 12200427, 21785412, 21785414]; SNRPA (BioGRID) [PMID 22939629]; SRSF2 (HPRD) [PMID 14684736]; SRSF7 (HPRD) [PMID 14684736]; STAM (BioGRID) [PMID 22939629]; STX1A (BioGRID/HPRD) [PMID 7553862, 10449403, 11832227, 12200427]; SYT1 (HPRD) [PMID 7553862]; TACC3 (BioGRID) [PMID 22939629]; TAGLN2 (BioGRID) [PMID 22939629]; TRIP6 (BioGRID) [PMID 22939629]; UBE2B (BioGRID) [PMID 22939629]; UBE2V2 (BioGRID) [PMID 22939629]; VAMP2 (IntAct/DIP/BioGRID/HPRD) [PMID 11832227, 21785412, 21785414]; VAMP3 (IntAct/BioGRID) [PMID 28514442, 33961781].
CPLX1 is in a complex with CPLX3 (CORUM) [PMID 15911881]; CPLX4 (CORUM) [PMID 15911881]; SNAP25 (CORUM) [PMID 7553862, 15911881]; STX1A (CORUM) [PMID 7553862, 15911881]; STX3 (CORUM) [PMID 15911881]; VAMP2 (CORUM) [PMID 7553862, 15911881].